Structure: larval corazonin neuron
Species: Drosophila melanogaster
Database: Alliance of Genome Resources curated wild-type expression
Description: Any larval neuron (FBbt:00001446) that is capable of some peptide hormone secretion (GO:0030072) and expresses Crz (FBgn0013767).
Identifier: FBbt:00052004
Synonyms: larval Crz neuron
Parent terms: is a corazonin neuron; is a larval neurosecretory neuron; is a larval peptidergic neuron
Child terms with annotated genes: EW3 neuron (4); larval corazonin neuron of pars lateralis (1)

Genes expressed here (1):
- Crz (Corazonin): (wandering third instar larval stage, in situ reporter) PMID:34085637; (third instar larval stage, in situ reporter) PMID:24361692

Further genes annotated to more specific terms (3):
- eg (eagle)
- en (engrailed)
- zfh2 (Zn finger homeodomain 2)
